Organism: Homo sapiens
Source: Gene Ontology annotations
Aspect: biological process
Evidence codes: IBA biological aspect of ancestor; IDA direct assay; IEA electronic annotation; IMP mutant phenotype; IPI physical interaction; ISS sequence or structural similarity; NAS non-traceable author statement; TAS traceable author statement

Genes annotated directly (43):
- BCR (BCR activator of RhoGEF and GTPase): involved in, IMP PMID:23940119; IEA
- CCDC88C (coiled-coil and HOOK domain protein 88C): involved in, IDA PMID:26126266
- RIT2 (Ras like without CAAX 2): involved in, NAS PMID:8824319
- PLD1 (phospholipase D1): involved in, TAS PMID:8530346; IEA
- DIRAS3 (DIRAS family GTPase 3): involved in, TAS PMID:9874798; IBA
- ARL3 (ARF like GTPase 3): involved in, IDA PMID:22085962
- RAB38 (RAB38, member RAS oncogene family): involved in, NAS PMID:10910072
- TNK2 (tyrosine kinase non receptor 2): involved in, TAS PMID:8497321
- CHP1 (calcineurin like EF-hand protein 1): involved in, TAS PMID:8901634
- TIAM2 (TIAM Rac1 associated GEF 2): involved in, IEA; IBA
- RAPGEF5 (Rap guanine nucleotide exchange factor 5): involved in, NAS PMID:10486569; IEA
- PLCD4 (phospholipase C delta 4): involved in, IDA PMID:30194280
- RASGRP3 (RAS guanyl releasing protein 3): involved in, TAS PMID:10934204; IEA
- ARHGAP18 (Rho GTPase activating protein 18): involved in, IMP PMID:21865595
- ABR (ABR activator of RhoGEF and GTPase): involved in, TAS PMID:8262969; IEA
- NUCB1 (nucleobindin 1): involved in, ISS
- RRAGC (Ras related GTP binding C): involved in, TAS PMID:11073942
- RIN2 (Ras and Rab interactor 2): involved in, NAS PMID:1849280
- TIAM1 (TIAM Rac1 associated GEF 1): involved in, IDA (has input RAC1; occurs in dopaminergic neuron; part of non-canonical Wnt signaling pathway) PMID:23109420; IEA; IBA
- ARFIP2 (ARF interacting protein 2): involved in, TAS PMID:8670882
- ARHGEF18 (Rho/Rac guanine nucleotide exchange factor 18): involved in, IEA; IBA | acts upstream of or within, IDA PMID:14512443
- RRAD (RRAD, Ras related glycolysis inhibitor and calcium channel regulator): involved in, TAS PMID:8248782
- ARHGAP1 (Rho GTPase activating protein 1): acts upstream of or within, IDA PMID:8253717; IDA PMID:8288572 | involved in, IBA
- RALBP1 (ralA binding protein 1): involved in, IPI with RALA PMID:7673236; IEA; IBA
- RAPGEF2 (Rap guanine nucleotide exchange factor 2): involved in, TAS PMID:10608883; TAS PMID:10934204; IEA
- RAB6C (RAB6C, member RAS oncogene family): involved in, TAS PMID:10455022
- RAB18 (RAB18, member RAS oncogene family): involved in, NAS PMID:10648831
- RERG (RAS like estrogen regulated growth inhibitor): involved in, NAS PMID:11533059
- HACD3 (3-hydroxyacyl-CoA dehydratase 3): involved in, TAS PMID:10747961; IEA
- RAC1 (Rac family small GTPase 1): involved in, IMP (part of cell migration) PMID:26934001
- VAV3 (vav guanine nucleotide exchange factor 3): involved in, TAS PMID:10523675; IBA
- NUCB2 (nucleobindin 2): involved in, ISS
- RASL10A (RAS like family 10 member A): involved in, TAS PMID:8975699
- CCDC88A (coiled-coil and HOOK domain protein 88A): involved in, IDA PMID:19211784; IDA PMID:23509302; IDA PMID:27621449; IDA PMID:27864364
- RGS19 (regulator of G protein signaling 19): involved in, TAS PMID:9571244
- SIAH2 (siah E3 ubiquitin protein ligase 2): involved in, TAS PMID:10207103
- RGL1 (ral guanine nucleotide dissociation stimulator like 1): involved in, NAS PMID:10760592; IEA
- DVL3 (dishevelled segment polarity protein 3): involved in, IDA (has input RAC1; occurs in dopaminergic neuron; part of non-canonical Wnt signaling pathway) PMID:23109420
- KRIT1 (KRIT1 ankyrin repeat containing): involved in, TAS PMID:9285558
- DOCK1 (dedicator of cytokinesis 1): involved in, TAS PMID:9808620; IEA
- PLD2 (phospholipase D2): involved in, TAS PMID:9582313; IEA
- RUNDC3A (RUN domain containing 3A): involved in, TAS PMID:9523700
- GMIP (GEM interacting protein): involved in, IDA PMID:12093360

Genes annotated directly: involved in, IBA (22):
RHEBL1, ARHGAP9, RALGAPA1, ARHGEF2, ARHGAP30, ARHGAP8, ARHGAP15, VAV1, VAV2, RHEB, ARHGAP32, TSC2, ARHGAP31, AKAP13, RASL12, ARHGAP27, ARHGEF28, DIRAS2, RAB42, DIRAS1, ARHGAP12, ARHGAP33

Genes annotated directly: involved in, IEA (42):
- BCAR3 (BCAR3 adaptor protein, NSP family member)
- CHM (CHM Rab escort protein)
- CHML (CHM like Rab escort protein)
- DOCK10 (dedicator of cytokinesis 10)
- DOCK11 (dedicator of cytokinesis 11)
- DOCK2 (dedicator of cytokinesis 2)
- DOCK3 (dedicator of cytokinesis 3)
- DOCK4 (dedicator of cytokinesis 4)
- DOCK5 (dedicator of cytokinesis 5)
- DOCK6 (dedicator of cytokinesis 6)
- DOCK7 (dedicator of cytokinesis 7)
- DOCK8 (dedicator of cytokinesis 8)
- DOCK9 (dedicator of cytokinesis 9)
- DVL2 (dishevelled segment polarity protein 2)
- GDI1 (GDP dissociation inhibitor 1)
- GDI2 (GDP dissociation inhibitor 2)
- KNDC1 (kinase non-catalytic C-lobe domain containing 1)
- PLCE1 (phospholipase C epsilon 1)
- RABIF (RAB interacting factor)
- RALGDS (ral guanine nucleotide dissociation stimulator)
- RALGPS1 (Ral GEF with PH domain and SH3 binding motif 1)
- RALGPS2 (Ral GEF with PH domain and SH3 binding motif 2)
- RAPGEF1 (Rap guanine nucleotide exchange factor 1)
- RAPGEF3 (Rap guanine nucleotide exchange factor 3)
- RAPGEF4 (Rap guanine nucleotide exchange factor 4)
- RAPGEF6 (Rap guanine nucleotide exchange factor 6)
- RAPGEFL1 (Rap guanine nucleotide exchange factor like 1)
- RASGEF1A (RasGEF domain family member 1A)
- RASGEF1B (RasGEF domain family member 1B)
- RASGEF1C (RasGEF domain family member 1C)
- RASGRF1 (Ras protein specific guanine nucleotide releasing factor 1)
- RASGRF2 (Ras protein specific guanine nucleotide releasing factor 2)
- RASGRP1 (RAS guanyl releasing protein 1)
- RASGRP2 (RAS guanyl releasing protein 2)
- RASGRP4 (RAS guanyl releasing protein 4)
- RGL2 (ral guanine nucleotide dissociation stimulator like 2)
- RGL3 (ral guanine nucleotide dissociation stimulator like 3)
- RGL4 (ral guanine nucleotide dissociation stimulator like 4)
- SH2D3A (SH2 domain containing 3A)
- SH2D3C (SH2 domain containing 3C)
- SOS1 (SOS Ras/Rac guanine nucleotide exchange factor 1)
- SOS2 (SOS Ras/Rho guanine nucleotide exchange factor 2)

Further genes annotated to more specific terms (139):
- ARHGEF11 (Rho guanine nucleotide exchange factor 11)
- RALGAPA2 (Ral GTPase activating protein catalytic subunit alpha 2)
- ADGRG1 (adhesion G protein-coupled receptor G1)
- WASF1 (WASP family member 1)
- ERAS (ES cell expressed Ras)
- GNA12 (G protein subunit alpha 12)
- C15orf62 (chromosome 15 open reading frame 62)
- NRAS (NRAS proto-oncogene, GTPase)
- FARP1 (FERM, ARH/RhoGEF and pleckstrin domain protein 1)
- ARHGEF3 (Rho guanine nucleotide exchange factor 3)
- RASSF1 (Ras association domain family member 1)
- CDC42EP3 (CDC42 effector protein 3)
- DOK2 (docking protein 2)
- RAB39A (RAB39A, member RAS oncogene family)
- RIT1 (Ras like without CAAX 1)
- CCNA2 (cyclin A2)
- AGTR1 (angiotensin II receptor type 1)
- PIN1 (peptidylprolyl cis/trans isomerase, NIMA-interacting 1)
- RAP2C (RAP2C, member of RAS oncogene family)
- CDKN2A (cyclin dependent kinase inhibitor 2A)
- RAB4B (RAB4B, member RAS oncogene family)
- PDPN (podoplanin)
- FGF2 (fibroblast growth factor 2)
- RAP1BL (RAP1B like (pseudogene))
- RACGAP1 (Rac GTPase activating protein 1)
- GNA13 (G protein subunit alpha 13)
- RRAS (RAS related)
- USP8 (ubiquitin specific peptidase 8)
- ARHGAP4 (Rho GTPase activating protein 4)
- CELSR1 (cadherin EGF LAG seven-pass G-type receptor 1)
- ABI2 (abl interactor 2)
- ROPN1B (rhophilin associated tail protein 1B)
- CDKN1A (cyclin dependent kinase inhibitor 1A)
- LAT (linker for activation of T cells)
- SH3BP4 (SH3 domain binding protein 4)
- NTN1 (netrin 1)
- RHOG (ras homolog family member G)
- DHCR24 (24-dehydrocholesterol reductase)
- KRAS (KRas proto-oncogene, GTPase)
- RRAS2 (RAS related 2)
- ARHGEF12 (Rho guanine nucleotide exchange factor 12)
- EPS8L2 (EPS8 signaling adaptor L2)
- RALB (RAS like proto-oncogene B)
- RAB9B (RAB9B, member RAS oncogene family)
- MYO9B (myosin IXB)
- EPS8L3 (EPS8 signaling adaptor L3)
- CTNNAL1 (catenin alpha like 1)
- GRB2 (growth factor receptor bound protein 2)
- ROCK1 (Rho associated coiled-coil containing protein kinase 1)
- RAB35 (RAB35, member RAS oncogene family)
- LIMK1 (LIM domain kinase 1)
- GRAP2 (GRB2 related adaptor protein 2)
- NF1 (neurofibromin 1)
- PHACTR4 (phosphatase and actin regulator 4)
- RAB21 (RAB21, member RAS oncogene family)
- ROCK2 (Rho associated coiled-coil containing protein kinase 2)
- RAB4A (RAB4A, member RAS oncogene family)
- ARHGEF1 (Rho guanine nucleotide exchange factor 1)
- FARP2 (FERM, ARH/RhoGEF and pleckstrin domain protein 2)
- RAB30 (RAB30, member RAS oncogene family)
- ARHGDIG (Rho GDP dissociation inhibitor gamma)
- RAB3GAP1 (RAB3 GTPase activating protein catalytic subunit 1)
- RIPOR1 (RHO family interacting cell polarization regulator 1)
- EPS8L1 (EPS8 signaling adaptor L1)
- GNB1 (G protein subunit beta 1)
- RALA (RAS like proto-oncogene A)
- RHOA (ras homolog family member A)
- ARHGDIB (Rho GDP dissociation inhibitor beta)
- KSR1 (kinase suppressor of ras 1)
- RAB33A (RAB33A, member RAS oncogene family)
- CDK2 (cyclin dependent kinase 2)
- NKIRAS1 (NFKB inhibitor interacting Ras like 1)
- RHOB (ras homolog family member B)
- RAB15 (RAB15, member RAS oncogene family)
- CDC42EP1 (CDC42 effector protein 1)
- ARHGAP35 (Rho GTPase activating protein 35)
- CDC42EP5 (CDC42 effector protein 5)
- TP53 (tumor protein p53)
- DOK1 (docking protein 1)
- RB1 (RB transcriptional corepressor 1)
- BRAP (BRCA1 associated protein)
- PLK2 (polo like kinase 2)
- RAB33B (RAB33B, member RAS oncogene family)
- PTH (parathyroid hormone)
- GRAP (GRB2 related adaptor protein)
- WAS (WASP actin nucleation promoting factor)
- PARK7 (Parkinsonism associated deglycase)
- ELMO1 (engulfment and cell motility 1)
- COL1A2 (collagen type I alpha 2 chain)
- ARHGAP5 (Rho GTPase activating protein 5)
- ARHGAP29 (Rho GTPase activating protein 29)
- USP50 (ubiquitin specific peptidase 50)
- ADRA2A (adrenoceptor alpha 2A)
- BRK1 (BRICK1 subunit of SCAR/WAVE actin nucleating complex)
- MYO6 (myosin VI)
- NGFR (nerve growth factor receptor)
- RAB39B (RAB39B, member RAS oncogene family)
- RALGAPB (Ral GTPase activating protein non-catalytic subunit beta)
- MICALL2 (MICAL like 2)
- AIF1 (allograft inflammatory factor 1)
- MRAS (muscle RAS oncogene homolog)
- NISCH (nischarin)
- ARHGEF7 (Rho guanine nucleotide exchange factor 7)
- DBNL (drebrin like)
- RAP2B (RAP2B, member of RAS oncogene family)
- CDC42EP2 (CDC42 effector protein 2)
- RSU1 (Ras suppressor protein 1)
- SHTN1 (shootin 1)
- NKIRAS2 (NFKB inhibitor interacting Ras like 2)
- RHOD (ras homolog family member D)
- EPS8 (EGFR pathway substrate 8, signaling adaptor)
- MAPKAPK5 (MAPK activated protein kinase 5)
- RAB9A (RAB9A, member RAS oncogene family)
- RAP1A (RAP1A, member of RAS oncogene family)
- KSR2 (kinase suppressor of ras 2)
- CDH13 (cadherin 13)
- RAB12 (RAB12, member RAS oncogene family)
- EXPH5 (exophilin 5)
- CRKL (CRK like proto-oncogene, adaptor protein)
- GIPC1 (GIPC PDZ domain containing family member 1)
- LRRK2 (leucine rich repeat kinase 2)
- ARHGDIA (Rho GDP dissociation inhibitor alpha)
- RAC3 (Rac family small GTPase 3)
- GARRE1 (granule associated Rac and RHOG effector 1)
- HRAS (HRas proto-oncogene, GTPase)
- SGSM3 (small G protein signaling modulator 3)
- TAX1BP3 (Tax1 binding protein 3)
- RAP1B (RAP1B, member of RAS oncogene family)
- RAP2A (RAP2A, member of RAS oncogene family)
- HACE1 (HECT domain and ankyrin repeat containing E3 ubiquitin protein ligase 1)
- NCKAP1 (NCK associated protein 1)
- G3BP1 (G3BP stress granule assembly factor 1)
- DOK3 (docking protein 3)
- ARHGAP6 (Rho GTPase activating protein 6)
- CFL1 (cofilin 1)
- RTKN (rhotekin)
- CYFIP1 (cytoplasmic FMR1 interacting protein 1)
- IGF1 (insulin like growth factor 1)
- CDC42EP4 (CDC42 effector protein 4)

GO term: small GTPase-mediated signal transduction
An intracellular signaling cassette in which a small monomeric GTPase relays a signal.
Identifier: GO:0007264
Synonyms: small GTPase mediated signal transduction
Parent terms: is a intracellular signaling cassette
Child terms with annotated genes: Ras protein signal transduction (67); Rho protein signal transduction (60); Rac protein signal transduction (22); Rab protein signal transduction (17); Ral protein signal transduction (4); Rap protein signal transduction (15)
